Organism: Homo sapiens
Source: GeneSigDB
Tissue: Lung
Study organism: Human
Platform: affy_U133Plus2
Source paper: PMID 19176396, SuppTable41

Genes (37):
- AC093668.1
- AC093799.1
- ARG2 (arginase 2)
- BPGM (bisphosphoglycerate mutase)
- CD2BP2 (CD2 cytoplasmic tail binding protein 2)
- CINP (cyclin dependent kinase 2 interacting protein)
- CNN3-DT (CNN3 divergent transcript)
- FAM114A1 (family with sequence similarity 114 member A1)
- GAS2L1 (growth arrest specific 2 like 1)
- IFIH1 (interferon induced with helicase C domain 1)
- IKBIP (IKBKB interacting protein)
- IL11 (interleukin 11)
- JOSD1 (Josephin domain containing 1)
- MAP4 (microtubule associated protein 4)
- MAPK11 (mitogen-activated protein kinase 11)
- METTL22 (methyltransferase 22, Kin17 lysine)
- MKLN1 (muskelin 1)
- NOP14-AS1 (NOP14 antisense RNA 1)
- NTSR1 (neurotensin receptor 1)
- PDLIM4 (PDZ and LIM domain 4)
- RBM33 (RNA binding motif protein 33)
- RGS14 (regulator of G protein signaling 14)
- RP11-365O16.6
- SLAMF9 (SLAM family member 9)
- SLC35E4 (solute carrier family 35 member E4)
- SLC7A6OS (solute carrier family 7 member 6 opposite strand)
- SRA1 (steroid receptor RNA activator 1)
- TANGO2 (transport and golgi organization 2 homolog)
- TMED3 (transmembrane p24 trafficking protein 3)
- TMEM184B (transmembrane protein 184B)
- TPBG (trophoblast glycoprotein)
- TWF2 (twinfilin actin binding protein 2)
- TXNRD2 (thioredoxin reductase 2)
- U2AF1 (U2 small nuclear RNA auxiliary factor 1)
- UROD (uroporphyrinogen decarboxylase)
- ZBTB46 (zinc finger and BTB domain containing 46)
- ZNF804A (zinc finger protein 804A)

Signature: Lung_Broet09_58genes
Supplementary Table 4 Transcriptomic signature
